Gene list: Frey's syndrome
Species: Homo sapiens
Database: Enrichr library Rare Diseases AutoRIF Gene Lists
Set type: genes associated with a disease
Resource: https://amp.pharm.mssm.edu/geneshot/

Genes (33):
PGF, POLE, ADAR, CPO, NF1, HP, ETS2, BCR, BAD, INHA, SMS, C2, ECD, TNN, MYD88, ELL, REN, DST, ABO, MRC1, MSC, GAN, NTM, AGA, STRADA,
LEPR, PTS, PRKN, HBA1, ADM, GSR, VIP, ITCH
